GO term: phosphoglucomutase activity
Species: Schizosaccharomyces pombe
Database: Gene Ontology annotations
Description: Catalysis of the reaction: alpha-D-glucose 1-phosphate = alpha-D-glucose 6-phosphate.
Identifier: GO:0004614
Parent terms: is a intramolecular phosphotransferase activity
Aspect: molecular function
Evidence codes: IBA biological aspect of ancestor; IEA electronic annotation; ISS sequence or structural similarity

Genes annotated directly (1):
- pgm1 (phosphoglucomutase): enables, IEA; ISS; IBA
